GO term: osteoclast proliferation
Species: Rattus norvegicus
Database: Gene Ontology annotations
Description: The multiplication or reproduction of osteoclasts, resulting in the expansion of an osteoclast cell population. An osteoclast is a specialized phagocytic cell associated with the absorption and removal of the mineralized matrix of bone tissue, which typically differentiates from monocytes.
Identifier: GO:0002158
Parent terms: is a leukocyte proliferation
Aspect: biological process
Evidence codes: ISO sequence orthology; ISS sequence or structural similarity

Genes annotated directly (1):
- Npr3 (natriuretic peptide receptor 3): involved in, ISS; ISO

Genes annotated directly: acts upstream of or within, ISO (4):
Csf1, Mir25, Nfix, Tnfsf11
